proximal muscle weakness in lower limbs
Homo sapiens, Harmonizome dataset HPO Gene-Disease Associations

A lack of strength of the proximal muscles of the legs. (Human Phenotype Ontology, HP_0008994)

Link: http://compbio.charite.de/hpoweb/showterm?id=HP:0008994
Set type: phenotype
Association: gene-phenotype associations by mapping disease genes to disease phenotypes
Measurement: association by data aggregation

Genes (30):
- LMNA (lamin A/C)
- KIF1B (kinesin family member 1B)
- HINT1 (histidine triad nucleotide binding protein 1)
- EGR2 (early growth response 2)
- HSPB1 (heat shock protein family B (small) member 1)
- TTN (titin)
- KARS1 (lysyl-tRNA synthetase 1)
- TCAP (titin-cap)
- DES (desmin)
- LYST (lysosomal trafficking regulator)
- TRPV4 (transient receptor potential cation channel subfamily V member 4)
- SMN1 (survival of motor neuron 1, telomeric)
- NEFL (neurofilament light chain)
- PRX (periaxin)
- MFN2 (mitofusin 2)
- INF2 (inverted formin 2)
- PMP22 (peripheral myelin protein 22)
- AARS1 (alanyl-tRNA synthetase 1)
- FHL1 (four and a half LIM domains 1)
- DYNC1H1 (dynein cytoplasmic 1 heavy chain 1)
- GDAP1 (ganglioside induced differentiation associated protein 1)
- RAB7A (RAB7A, member RAS oncogene family)
- CRYAB (crystallin alpha B)
- MPZ (myelin protein zero)
- SMCHD1 (structural maintenance of chromosomes flexible hinge domain containing 1)
- TRIM32 (tripartite motif containing 32)
- SBF2 (SET binding factor 2)
- LRSAM1 (leucine rich repeat and sterile alpha motif containing 1)
- LBR (lamin B receptor)
- DNAJB2 (DnaJ heat shock protein family (Hsp40) member B2)
